Organism: Homo sapiens
Source: Enrichr library TISSUES Curated 2025
Set type: genes or proteins expressed in a tissue or cell type
Resource: https://tissues.jensenlab.org/Search

Genes (529):
SEC23A, HTR3A, KCNH8, PNMA5, GNE, TMTC1, LRRC49, AKAP6, LHX6, SGK1, VAMP7, GLRB, CLDND1, RPE65, PLXNB3, ENKUR, C1QTNF9B, CKMT1B, DMTN, FIP1L1, ACOT7, SH2D5, KCNN1, SULT4A1, MB21D2,
UBE2W, MXI1, DPP10, COX7A2, MRAS, ENC1, NDUFAF4, MSTO1, KLHDC1, ARHGEF3, CREBZF, STYK1, FAM169A, CYP7B1, PPP1R18, FAM20B, SORD, CACNB4, FBXL4, RHPN2, ADORA1, FLYWCH1, LAPTM4B, RAN, RIPOR1,
RPH3A, ARHGAP33, INPPL1, ZNF708, PDE8A, DRC1, UBA6, SLC4A3, XPO1, MLC1, SEMA5B, CLSTN1, PCYT1B, RANBP10, SPOCK1, SPNS1, PRKCG, NR1D2, LPIN1, PCDHGA5, PORCN, FBXW11, PHF14, ERLN, FLII,
LPAR1, ING5, ORC4, PHACTR3, EXD1, FABP3, LHFPL1, TEPSIN, CPNE8, ADORA2A, SMIM8, ARHGEF9, CHD6, CASQ2, CES4A, GCLC, MRPL50, HM13, ARAP3, ZNF569, NEK6, CYP26B1, ELAVL3, CEP44, TMEM130,
RAB6B, F8, PTK2B, PCDHA4, HBS1L, TIMM9, ELP3, EVA1C, CHRFAM7A, ARB2A, GRIA1, MYBPC1, ENTREP3, HTR2C, SYNPR, UBE2J2, MTREX, CISD3, NISCH, NRG1, APP, NPY5R, PHYHD1, RNPS1, ALPL,
MECR, HOMER1, OR7A5, BMPER, HMGN3, ZNF41, IL13RA1, CD55, DNAAF5, COPS3, ZNF211, DMAC2L, STT3A, RHOB, NDRG4, UBAP1, TCF7L2, SLC16A12, CKMT1A, ATXN2L, ATRNL1, ZNF260, ALDH7A1, DNAL1, RANBP2,
ADRA1A, SLC9D1, GALNT2, GPHN, CD47, HCFC2, TMEM273, CGN, SLCO4A1, TPRG1L, SPATA6L, RAB18, DDI2, SHANK1, CNIH4, CTXN2, PITPNM3, HERC3, PIP4K2A, FRMPD2, DEF8, TMEM158, RASGRF2, SERPINA3, MCF2L,
ELMOD1, NUAK1, KDELR2, HS6ST1, MMGT1, HTR4, VPS45, SOD2, DCLK1, SEC31A, GNA13, DST, CMTM8, BAIAP3, NPAT, HSDL2, TRAFD1, PDE6B, UCK1, ZDHHC8, CHRNA4, ITGA3, WSB2, CACNA1E, ALDH4A1,
ELP5, NELL2, RPL28, FAM53B, ANK3, ARG2, CBR1, SLITRK3, AP3S2, CMSS1, CDK5R2, GRIK4, DENND5A, TMX1, GALR2, ZNF212, BMP8B, MEIS3, SDCCAG8, CDKL2, SCNN1D, RHOBTB3, LIMK1, GEN1, TSC2,
TCAIM, FAM181A, NTRK2, NDRG2, NT5C2, SULT1A1, CACNA1C, CCNO, ATG14, ERCC6L2, SLC7A8, CDK18, RDX, KIF1C, LARP6, PLAAT3, HAAO, ANO3, PGPEP1, TRMT10B, ELOA, SH3TC2, COX4I1, INTU, ZFP62,
C1QTNF8, AP3B2, TBC1D1, IFI16, RGS4, PTPN7, DENND1A, SLITRK1, CHML, RASSF8, CMKLR2, PSMD9, NOVA1, PCDH17, CTNNA2, BLTP1, ZNF23, PLXNA4, DGCR6L, MYRIP, RAB26, ATP8A2, PAFAH1B1, PHKA2, R3HDM1,
KCNN2, ACLY, HERC6, ZBTB18, ARPP21, PKN1, TOGARAM1, HDX, RAB40B, C1QTNF9, ENTPD5, KLF3, KL, ZNF48, PRG2, GIN1, SLC1A4, H2BC11, FZR1, GARS1, SLC6A8, DTNA, KCNJ13, EEF1A2, TPD52,
FLRT1, CPED1, EML4, SCRN1, TPGS2, PRKCB, NANOS3, EFS, ZMYND8, OLFM3, PRRG1, TCERG1L, ZNF133, ERMP1, TOR1A, KDM2B, BCKDHB, ATG2A, ID2, LONRF2, RYR2, NT5M, CNOT12, MRFAP1L1, ABCG2,
JMJD7, RIC3, TLR4, CTNNA1, SERPINE2, CARNS1, BBS10, FGF12, NPNT, MRO, ZNF322, MPP7, KLHL21, AGTPBP1, GPRIN1, N4BP3, MTNR1A, NFKB1, ARID4B, HOGA1, DNAJC5, TSSK1B, MFAP3L, PTPN5, ZNF2,
ABTB3, KCNH2, TTYH2, AARSD1, MYH11, MPP2, NUP153, PPP2R5A, RAPGEF4, TBCEL, MAP7, NMRK1, IMPA1, ADH7, BTN3A1, INTS3, ENY2, ASPH, ARNT2, LGALS8, ALDH18A1, FOLH1, NCEH1, PDE4B, ANKS1B,
JADE1, ZC3H6, KCNAB1, CNNM1, GPR17, PPP2R5C, GSN, PARG, CBFA2T2, PHLPP1, ADCYAP1R1, ABHD13, CREG2, LDLR, SGIP1, SRD5A1, TRAF5, FRS2, SMARCE1, AHCYL2, SYNDIG1, LRPPRC, YWHAZ, ERBB3, GPR61,
PPM1E, AIFM2, PCDH10, SKAP2, SLC4A2, CTNNB1, NDOR1, PEG3, KCNIP4, TPM1, ADIPOR2, OLIG2, RNASEK, AKAP7, GRIA3, NPTX1, FGD6, PCDH20, DOK6, DPP6, TNK2, ACAP3, ASB8, MON2, SLC13A3,
KCNT1, SYT1, ZDBF2, TAMM41, SIAH3, SATB1, HLF, PPIL4, LARS1, KIF5A, KIZ, ZNF540, KCNJ4, FAXDC2, ABCG4, ZNF25, GRIK5, ID3, PIRT, EYA3, EXD2, UPRT, MOGS, GNA12, PRKCZ,
D2HGDH, PHACTR1, LDLRAD2, ACHE, SLC35F1, KLK11, CLTA, ARMC6, ACVR2A, GTF2H1, PRMT6, TMEM144, GPT2, CRHR1, NPY2R, ECPAS, SLC6A7, PIP5K1A, PACS2, PTGES3L-AARSD1, RPRD1B, ELAC2, HPCA, SLC6A17, CAPN5,
P4HTM, XPC, RRN3, ARL8B, PRKCD, SLC35F3, CRHBP, ADD1, SNAP25, SEPTIN4, GRAMD2A, OSBPL8, AMIGO1, EZH1, MYLK, KIF16B, NDUFS1, BRK1, ABR, CHMP5, KCNAB2, ADRA1D, PSD4, ATP6V0A1, LRRC4C,
PTGS1, RBM24, C2CD5, SLC39A14, KLK8, ZFP90, PDE2A, ITPKB, TMEM223, PCP4, FAIM2, NDUFAB1, TGFB1I1, CAPN15, SPAG16, GSTK1, SUCLG2, USP54, BRF1, CACNB1, AKAP13, FBXL5, CLCN6, CHN1, SLC16A3,
ZNF346, PPIL2, THRA, HEATR3

Gene set: HIPPOCAMPUS
